GO term: extrinsic component of presynaptic active zone membrane
Species: Rattus norvegicus
Database: Gene Ontology annotations
Description: The component of the presynaptic active zone membrane consisting of gene products and protein complexes that are loosely bound to one of its surfaces, but not integrated into the hydrophobic region.
Identifier: GO:0098891
Parent terms: is a extrinsic component of presynaptic membrane; part of presynaptic active zone membrane
Aspect: cellular component
Evidence codes: EXP inferred from experiment; IDA direct assay; ISO sequence orthology

Genes annotated directly (3):
- Phb1 (prohibitin 1): is active in, EXP (part of glutamatergic synapse; part of brain) PMID:23622064; EXP (part of GABA-ergic synapse; part of brain) PMID:23622064; IDA (part of glutamatergic synapse; part of brain) PMID:23622064; IDA (part of GABA-ergic synapse; part of brain) PMID:23622064
- Dgki (diacylglycerol kinase, iota): is active in, IDA (part of glutamatergic synapse; part of cerebellum) PMID:21119615; IDA (part of glutamatergic synapse; part of hippocampal formation) PMID:21119615
- Rims1 (regulating synaptic membrane exocytosis 1): is active in, ISO
